Compound: R(-)-PROPYLNORAPOMORPHINE HCL
Species: Homo sapiens
Database: DGIdb

Targets (8):
- EHMT2 (euchromatic histone lysine methyltransferase 2): DTC
- CBX1 (chromobox 1): DTC
- IDH1 (isocitrate dehydrogenase (NADP(+)) 1): DTC
- KCNH2 (potassium voltage-gated channel subfamily H member 2): DTC
- MPHOSPH8 (M-phase phosphoprotein 8): DTC
- GFER (growth factor, augmenter of liver regeneration): DTC
- KDM4A (lysine demethylase 4A): DTC
- MAPT (microtubule associated protein tau): DTC
